# SMAD3 (SMAD family member 3)

Organism: Homo sapiens
Source: ChEA3 tissue library, all tissues
Content: genes co-expressed with the factor in samples of this tissue

Co-expressed genes (300):
MYOF, ACTN4, MYH9, BCL9L, MPRIP, CAPN2, OSMR, TRAM2, HDLBP, LASP1, ACTN1, EXT1, PXN, ITGB1, KIRREL1, CAVIN1, MYO1C, EHD2, GALNT10, LAMC1, TPM4, FLNA, EPHA2, TEAD1, NIBAN2,
ANKRD52, MGAT4B, ABCC1, ITGA3, SHC1, INF2, ASPH, ATP2A2, IRS1, GANAB, TRIO, POFUT2, AFAP1, TRIM8, CAV3, LMNA, TUBB6, ZNF106, ZDHHC5, IP6K3, NDST1, ECE1, CHPF2, HEG1, SEC61A1,
CDC42BPB, PVR, SEPTIN9, MARVELD1, PKM, PSKH1, MICAL2, NFE2L1, ADAM9, TIMP2, WDR1, CRIM1, LMO7, AC090094.1, CAPNS1, SH3BP4, FKBP10, CAV2, CCN1, CKAP4, DVL1, PLXNB2, RAB11FIP5, FRMD6, SZRD1,
CAV1, SETD7, RRBP1, LAMB1, CCND1, IGFBP4, LOXL2, NOTCH2, NT5E, TPM2, SLC39A7, EFEMP2, ITGA2, GALNT2, PARVA, BCAR1, GNG12, LRP10, PIEZO1, ABL1, ZDHHC7, LRRC59, SNX33, SLC4A2, FLII,
SUPT6H, FLNB, NOMO1, CD151, HNRNPUL1, FAM120A, RAI1, EIF4G1, PRPF18, TNFRSF12A, INPPL1, TGM2, P4HB, SEPTIN8, ITPR3, TGOLN2, GBF1, LAMB2, ANXA11, MET, PXDN, SYDE1, AKT1, LRP5, NCOR2,
KANK2, ZC3H7B, TGFBR2, UBE2Z, GPR107, UPF1, RARG, ASXL1, TLN1, TRRAP, CTNNA1, PLOD1, CUEDC1, GPC1, EVC, CTNND1, PCDHGB5, RHBDF1, SLC12A4, NTN4, PDLIM7, ARHGAP29, CDC42EP1, HDAC7, ISY1-RAB43,
UBR4, AHNAK, ANXA2, CCDC9B, ARHGEF17, SEMA4B, MRC2, RPS6KA4, GALNT5, QSOX1, MSN, MOGS, SCAF1, ZNF469, PLEC, FSTL1, VASN, SHB, TMEM184B, AJUBA, FOSL1, TXNRD1, VCL, LOXL1, CREB3L1,
RAD23B, GCN1, TPD52L2, PALM2AKAP2, FN1, CCN2, SERPINH1, COL6A1, ANTXR2, SDC4, FOXL1, PACS1, ERF, ESYT2, SDF4, MAP4, DLST, ZFP91, FAM168B, CAST, LATS2, DNMBP, ERGIC1, GIPC1, PFKP,
SYNJ2, CNOT12, CENPB, KIF1C, THBS1, FBN1, ATP2B4, HNRNPUL2-BSCL2, FNDC3B, MXRA8, CTDSP2, GFM2, FOXC2, ACIN1, TMEM214, PCNX3, CHST3, TAOK2, DDR2, NOP9, CAPN1, LTBP3, TRAM1, NID2, LTBP2,
MINK1, GAS6, RRAS, ARHGAP23, KRT80, POFUT1, FOXJ2, EPAS1, TRIP12, MBTPS1, KHNYN, CLIC4, TNFRSF21, CYTH3, HUWE1, APLP2, ARSJ, TM9SF4, EHBP1L1, SEC16A, U2AF2, CRTAP, MYO1B, SMURF1, BDNF,
AGRN, JCAD, NACC1, BCAR3, KDM5C, SUPT5H, SKI, COL5A1, CALU, IRAK1, INTS1, CHD3, RAC1, TBC1D2B, BAG6, TRNP1, LIMA1, PRRC2A, RAI14, PTPRK, ATXN2L, PRKACA, ARHGAP35, TFE3, COL6A2,
CIC, SLC16A3, FGFRL1, THSD4, UBE2V1, SURF4, CD248, ADGRA2, BLTP2, TRIM25, COL12A1, LGALS1, G6PD, TNFRSF10B, SAMD4B, PLOD2, DAG1, COPG1, PLXNA1, BMP1, YAP1, LMNB2, PTPN14, PRKCSH, AP2B1
